Organism: Homo sapiens
Source: miEAA, HMDD precursor

microRNAs (2):
hsa-mir-210, hsa-mir-206

microRNA set: Early-Stage Lung Carcinoma
